Factor: RARA (retinoic acid receptor alpha) (part 3 of 8)
Species: Homo sapiens
Database: GTRD 20.06
Method: at least one ChIP-seq meta-cluster of the factor in the promoter, -1000 to +100 bp from the transcription start site

Bound genes, continued:
ENSG00000174403, ENSG00000174840, ENSG00000175170, ENSG00000175779, ENSG00000176124, ENSG00000176654, ENSG00000176659, ENSG00000176700, ENSG00000176912, ENSG00000176933, ENSG00000176998, ENSG00000177337, ENSG00000177418, ENSG00000177738, ENSG00000177822, ENSG00000178636, ENSG00000178734, ENSG00000178882, ENSG00000179038, ENSG00000179082, ENSG00000179362, ENSG00000180015, ENSG00000180071, ENSG00000180105, ENSG00000180385,
ENSG00000180610, ENSG00000181135, ENSG00000181222, ENSG00000181355, ENSG00000181511, ENSG00000181741, ENSG00000182000, ENSG00000182057, ENSG00000182257, ENSG00000182621, ENSG00000182814, ENSG00000183308, ENSG00000183514, ENSG00000184012, ENSG00000184220, ENSG00000185168, ENSG00000185607, ENSG00000185960, ENSG00000186047, ENSG00000186184, ENSG00000186301, ENSG00000186448, ENSG00000186493, ENSG00000186543, ENSG00000186854,
ENSG00000187534, ENSG00000187695, ENSG00000188002, ENSG00000188185, ENSG00000188223, ENSG00000188365, ENSG00000188850, ENSG00000196096, ENSG00000196295, ENSG00000196605, ENSG00000196741, ENSG00000196826, ENSG00000196951, ENSG00000197099, ENSG00000197182, ENSG00000197376, ENSG00000197445, ENSG00000197536, ENSG00000197582, ENSG00000197670, ENSG00000197912, ENSG00000197943, ENSG00000198106, ENSG00000198211, ENSG00000198454,
ENSG00000198948, ENSG00000200084, ENSG00000202260, ENSG00000202360, ENSG00000203321, ENSG00000203395, ENSG00000203441, ENSG00000203497, ENSG00000203546, ENSG00000203706, ENSG00000203709, ENSG00000203761, ENSG00000203804, ENSG00000204003, ENSG00000204055, ENSG00000204060, ENSG00000204121, ENSG00000204422, ENSG00000204434, ENSG00000204584, ENSG00000204670, ENSG00000204685, ENSG00000204860, ENSG00000204872, ENSG00000204894,
ENSG00000205360, ENSG00000205361, ENSG00000205452, ENSG00000205464, ENSG00000205534, ENSG00000205579, ENSG00000205622, ENSG00000205754, ENSG00000205794, ENSG00000205971, ENSG00000206120, ENSG00000206145, ENSG00000206417, ENSG00000206549, ENSG00000206828, ENSG00000211674, ENSG00000212127, ENSG00000212395, ENSG00000212978, ENSG00000213016, ENSG00000213018, ENSG00000213060, ENSG00000213061, ENSG00000213117, ENSG00000213159,
ENSG00000213160, ENSG00000213177, ENSG00000213201, ENSG00000213204, ENSG00000213232, ENSG00000213234, ENSG00000213277, ENSG00000213279, ENSG00000213297, ENSG00000213486, ENSG00000213587, ENSG00000213630, ENSG00000213642, ENSG00000213770, ENSG00000213790, ENSG00000213888, ENSG00000213904, ENSG00000213946, ENSG00000213981, ENSG00000213999, ENSG00000214018, ENSG00000214077, ENSG00000214106, ENSG00000214132, ENSG00000214145,
ENSG00000214189, ENSG00000214264, ENSG00000214265, ENSG00000214269, ENSG00000214301, ENSG00000214347, ENSG00000214369, ENSG00000214439, ENSG00000214455, ENSG00000214533, ENSG00000214546, ENSG00000214559, ENSG00000214646, ENSG00000214657, ENSG00000214684, ENSG00000214759, ENSG00000214796, ENSG00000214867, ENSG00000214900, ENSG00000214999, ENSG00000215006, ENSG00000215023, ENSG00000215067, ENSG00000215105, ENSG00000215110,
ENSG00000215146, ENSG00000215154, ENSG00000215158, ENSG00000215368, ENSG00000215409, ENSG00000215440, ENSG00000215447, ENSG00000215448, ENSG00000215464, ENSG00000215483, ENSG00000215785, ENSG00000215790, ENSG00000215838, ENSG00000215878, ENSG00000216307, ENSG00000216331, ENSG00000216560, ENSG00000216624, ENSG00000216775, ENSG00000216859, ENSG00000217488, ENSG00000217557, ENSG00000217643, ENSG00000217718, ENSG00000217783,
ENSG00000217801, ENSG00000217805, ENSG00000217862, ENSG00000218018, ENSG00000218173, ENSG00000218175, ENSG00000218226, ENSG00000218261, ENSG00000218363, ENSG00000218418, ENSG00000218586, ENSG00000218617, ENSG00000218732, ENSG00000218772, ENSG00000218890, ENSG00000218902, ENSG00000218976, ENSG00000218980, ENSG00000219284, ENSG00000219294, ENSG00000219700, ENSG00000220347, ENSG00000220412, ENSG00000220483, ENSG00000220734,
ENSG00000220745, ENSG00000220804, ENSG00000220908, ENSG00000221042, ENSG00000221562, ENSG00000221857, ENSG00000221990, ENSG00000222024, ENSG00000223398, ENSG00000223401, ENSG00000223473, ENSG00000223475, ENSG00000223478, ENSG00000223508, ENSG00000223509, ENSG00000223514, ENSG00000223544, ENSG00000223546, ENSG00000223586, ENSG00000223635, ENSG00000223653, ENSG00000223657, ENSG00000223669, ENSG00000223716, ENSG00000223725,
ENSG00000223734, ENSG00000223745, ENSG00000223749, ENSG00000223768, ENSG00000223791, ENSG00000223797, ENSG00000223799, ENSG00000223813, ENSG00000223838, ENSG00000223897, ENSG00000223920, ENSG00000223935, ENSG00000224027, ENSG00000224032, ENSG00000224040, ENSG00000224043, ENSG00000224079, ENSG00000224086, ENSG00000224093, ENSG00000224097, ENSG00000224110, ENSG00000224128, ENSG00000224157, ENSG00000224167, ENSG00000224220,
ENSG00000224238, ENSG00000224260, ENSG00000224277, ENSG00000224311, ENSG00000224318, ENSG00000224321, ENSG00000224358, ENSG00000224361, ENSG00000224418, ENSG00000224441, ENSG00000224448, ENSG00000224466, ENSG00000224467, ENSG00000224479, ENSG00000224493, ENSG00000224505, ENSG00000224579, ENSG00000224604, ENSG00000224614, ENSG00000224616, ENSG00000224629, ENSG00000224637, ENSG00000224647, ENSG00000224669, ENSG00000224671,
ENSG00000224680, ENSG00000224713, ENSG00000224723, ENSG00000224727, ENSG00000224728, ENSG00000224786, ENSG00000224887, ENSG00000224897, ENSG00000224911, ENSG00000224916, ENSG00000224962, ENSG00000224963, ENSG00000224967, ENSG00000224988, ENSG00000225039, ENSG00000225063, ENSG00000225076, ENSG00000225098, ENSG00000225112, ENSG00000225122, ENSG00000225138, ENSG00000225169, ENSG00000225173, ENSG00000225193, ENSG00000225205,
ENSG00000225212, ENSG00000225253, ENSG00000225264, ENSG00000225292, ENSG00000225293, ENSG00000225297, ENSG00000225302, ENSG00000225329, ENSG00000225365, ENSG00000225407, ENSG00000225422, ENSG00000225442, ENSG00000225446, ENSG00000225506, ENSG00000225510, ENSG00000225511, ENSG00000225513, ENSG00000225522, ENSG00000225551, ENSG00000225640, ENSG00000225650, ENSG00000225665, ENSG00000225675, ENSG00000225678, ENSG00000225710,
ENSG00000225720, ENSG00000225727, ENSG00000225728, ENSG00000225742, ENSG00000225760, ENSG00000225806, ENSG00000225832, ENSG00000225850, ENSG00000225864, ENSG00000225880, ENSG00000225905, ENSG00000225914, ENSG00000225938, ENSG00000225969, ENSG00000225975, ENSG00000225978, ENSG00000225979, ENSG00000225981, ENSG00000226054, ENSG00000226142, ENSG00000226191, ENSG00000226200, ENSG00000226212, ENSG00000226220, ENSG00000226239,
ENSG00000226242, ENSG00000226314, ENSG00000226330, ENSG00000226355, ENSG00000226386, ENSG00000226419, ENSG00000226435, ENSG00000226445, ENSG00000226468, ENSG00000226472, ENSG00000226478, ENSG00000226507, ENSG00000226510, ENSG00000226522, ENSG00000226577, ENSG00000226580, ENSG00000226604, ENSG00000226632, ENSG00000226644, ENSG00000226652, ENSG00000226659, ENSG00000226664, ENSG00000226666, ENSG00000226745, ENSG00000226747,
ENSG00000226756, ENSG00000226767, ENSG00000226803, ENSG00000226819, ENSG00000226822, ENSG00000226840, ENSG00000226853, ENSG00000226856, ENSG00000226864, ENSG00000226944, ENSG00000226954, ENSG00000226965, ENSG00000226968, ENSG00000227014, ENSG00000227018, ENSG00000227028, ENSG00000227036, ENSG00000227080, ENSG00000227110, ENSG00000227163, ENSG00000227175, ENSG00000227195, ENSG00000227212, ENSG00000227233, ENSG00000227236,
ENSG00000227262, ENSG00000227352, ENSG00000227383, ENSG00000227398, ENSG00000227454, ENSG00000227468, ENSG00000227482, ENSG00000227492, ENSG00000227508, ENSG00000227540, ENSG00000227543, ENSG00000227589, ENSG00000227634, ENSG00000227671, ENSG00000227702, ENSG00000227706, ENSG00000227709, ENSG00000227755, ENSG00000227766, ENSG00000227775, ENSG00000227838, ENSG00000227857, ENSG00000227946, ENSG00000227953, ENSG00000227959,
ENSG00000228002, ENSG00000228007, ENSG00000228015, ENSG00000228036, ENSG00000228037, ENSG00000228043, ENSG00000228044, ENSG00000228065, ENSG00000228141, ENSG00000228144, ENSG00000228146, ENSG00000228174, ENSG00000228175, ENSG00000228201, ENSG00000228242, ENSG00000228247, ENSG00000228265, ENSG00000228274, ENSG00000228288, ENSG00000228293, ENSG00000228323, ENSG00000228327, ENSG00000228340, ENSG00000228350, ENSG00000228393,
ENSG00000228404, ENSG00000228432, ENSG00000228445, ENSG00000228450, ENSG00000228453, ENSG00000228477, ENSG00000228481, ENSG00000228485, ENSG00000228506, ENSG00000228522, ENSG00000228572, ENSG00000228589, ENSG00000228616, ENSG00000228624, ENSG00000228683, ENSG00000228700, ENSG00000228702, ENSG00000228703, ENSG00000228737, ENSG00000228750, ENSG00000228782, ENSG00000228791, ENSG00000228801, ENSG00000228816, ENSG00000228823,
ENSG00000228839, ENSG00000228848, ENSG00000228903, ENSG00000228917, ENSG00000228918, ENSG00000228928, ENSG00000228933, ENSG00000228953, ENSG00000228956, ENSG00000228982, ENSG00000228998, ENSG00000229010, ENSG00000229017, ENSG00000229048, ENSG00000229068, ENSG00000229140, ENSG00000229143, ENSG00000229155, ENSG00000229167, ENSG00000229186, ENSG00000229204, ENSG00000229213, ENSG00000229228, ENSG00000229249, ENSG00000229273,
ENSG00000229282, ENSG00000229291, ENSG00000229345, ENSG00000229358, ENSG00000229365, ENSG00000229367, ENSG00000229385, ENSG00000229386, ENSG00000229388, ENSG00000229401, ENSG00000229407, ENSG00000229435, ENSG00000229473, ENSG00000229485, ENSG00000229498, ENSG00000229539, ENSG00000229560, ENSG00000229582, ENSG00000229609, ENSG00000229647, ENSG00000229666, ENSG00000229672, ENSG00000229715, ENSG00000229747, ENSG00000229749,
ENSG00000229766, ENSG00000229776, ENSG00000229782, ENSG00000229785, ENSG00000229792, ENSG00000229814, ENSG00000229836, ENSG00000229862, ENSG00000229906, ENSG00000229921, ENSG00000229922, ENSG00000229931, ENSG00000229940, ENSG00000229947, ENSG00000229970, ENSG00000230021, ENSG00000230022, ENSG00000230084, ENSG00000230091, ENSG00000230098, ENSG00000230104, ENSG00000230121, ENSG00000230122, ENSG00000230124, ENSG00000230138,
ENSG00000230142, ENSG00000230154, ENSG00000230155, ENSG00000230157, ENSG00000230185, ENSG00000230201, ENSG00000230204, ENSG00000230212, ENSG00000230216, ENSG00000230273, ENSG00000230290, ENSG00000230300, ENSG00000230310, ENSG00000230313, ENSG00000230337, ENSG00000230385, ENSG00000230415, ENSG00000230428, ENSG00000230438, ENSG00000230444, ENSG00000230521, ENSG00000230530, ENSG00000230555, ENSG00000230570, ENSG00000230630,
ENSG00000230634, ENSG00000230641, ENSG00000230647, ENSG00000230658, ENSG00000230690, ENSG00000230695, ENSG00000230710, ENSG00000230731, ENSG00000230739, ENSG00000230769, ENSG00000230796, ENSG00000230813, ENSG00000230834, ENSG00000230866, ENSG00000230914, ENSG00000230952, ENSG00000230955, ENSG00000230980, ENSG00000231018, ENSG00000231027, ENSG00000231034, ENSG00000231113, ENSG00000231124, ENSG00000231154, ENSG00000231160,
ENSG00000231170, ENSG00000231187, ENSG00000231188, ENSG00000231207, ENSG00000231208, ENSG00000231228, ENSG00000231265, ENSG00000231292, ENSG00000231294, ENSG00000231304, ENSG00000231369, ENSG00000231441, ENSG00000231466, ENSG00000231468, ENSG00000231471, ENSG00000231513, ENSG00000231525, ENSG00000231584, ENSG00000231588, ENSG00000231655, ENSG00000231668, ENSG00000231711, ENSG00000231744, ENSG00000231770, ENSG00000231793,
ENSG00000231799, ENSG00000231808, ENSG00000231827, ENSG00000231840, ENSG00000231856, ENSG00000231881, ENSG00000231884, ENSG00000231909, ENSG00000231916, ENSG00000231920, ENSG00000231988, ENSG00000232044, ENSG00000232046, ENSG00000232057, ENSG00000232063, ENSG00000232065, ENSG00000232073, ENSG00000232098, ENSG00000232104, ENSG00000232118, ENSG00000232121, ENSG00000232200, ENSG00000232202, ENSG00000232203, ENSG00000232208,
ENSG00000232212, ENSG00000232273, ENSG00000232298, ENSG00000232334, ENSG00000232354, ENSG00000232380, ENSG00000232412, ENSG00000232480, ENSG00000232504, ENSG00000232606, ENSG00000232663, ENSG00000232698, ENSG00000232725, ENSG00000232807, ENSG00000232873, ENSG00000232874, ENSG00000232909, ENSG00000232912, ENSG00000232951, ENSG00000232963, ENSG00000232987, ENSG00000233038, ENSG00000233044, ENSG00000233058, ENSG00000233073,
ENSG00000233108, ENSG00000233133, ENSG00000233183, ENSG00000233203, ENSG00000233225, ENSG00000233243, ENSG00000233246, ENSG00000233255, ENSG00000233313, ENSG00000233347, ENSG00000233396, ENSG00000233410, ENSG00000233457, ENSG00000233483, ENSG00000233509, ENSG00000233529, ENSG00000233531, ENSG00000233547, ENSG00000233613, ENSG00000233627, ENSG00000233672, ENSG00000233684, ENSG00000233695, ENSG00000233723, ENSG00000233766,
ENSG00000233780, ENSG00000233797, ENSG00000233806, ENSG00000233825, ENSG00000233827, ENSG00000233830, ENSG00000233836, ENSG00000233871, ENSG00000233937, ENSG00000233962, ENSG00000233975, ENSG00000233998, ENSG00000234008, ENSG00000234042, ENSG00000234043, ENSG00000234060, ENSG00000234062, ENSG00000234076, ENSG00000234108, ENSG00000234117, ENSG00000234142, ENSG00000234177, ENSG00000234207, ENSG00000234233, ENSG00000234261,
ENSG00000234282, ENSG00000234336, ENSG00000234350, ENSG00000234352, ENSG00000234494, ENSG00000234509, ENSG00000234535, ENSG00000234567, ENSG00000234614, ENSG00000234617, ENSG00000234625, ENSG00000234627, ENSG00000234629, ENSG00000234636, ENSG00000234678, ENSG00000234688, ENSG00000234690, ENSG00000234695, ENSG00000234713, ENSG00000234775, ENSG00000234784, ENSG00000234789, ENSG00000234927, ENSG00000234928, ENSG00000234967,
ENSG00000234997, ENSG00000235010, ENSG00000235013, ENSG00000235020, ENSG00000235021, ENSG00000235035, ENSG00000235042, ENSG00000235058, ENSG00000235084, ENSG00000235115, ENSG00000235151, ENSG00000235159, ENSG00000235181, ENSG00000235182, ENSG00000235189, ENSG00000235200, ENSG00000235214, ENSG00000235237, ENSG00000235280, ENSG00000235297, ENSG00000235298, ENSG00000235308, ENSG00000235354, ENSG00000235363, ENSG00000235369,
ENSG00000235415, ENSG00000235438, ENSG00000235491, ENSG00000235494, ENSG00000235501, ENSG00000235513, ENSG00000235522, ENSG00000235581, ENSG00000235609, ENSG00000235685, ENSG00000235734, ENSG00000235790, ENSG00000235888, ENSG00000235910, ENSG00000235924, ENSG00000235944, ENSG00000235988, ENSG00000235994, ENSG00000236008, ENSG00000236021, ENSG00000236035, ENSG00000236053, ENSG00000236080, ENSG00000236107, ENSG00000236153,
ENSG00000236172, ENSG00000236200, ENSG00000236229, ENSG00000236269, ENSG00000236278, ENSG00000236318, ENSG00000236347, ENSG00000236352, ENSG00000236355, ENSG00000236437, ENSG00000236514, ENSG00000236519, ENSG00000236542, ENSG00000236567, ENSG00000236591, ENSG00000236617, ENSG00000236643, ENSG00000236677, ENSG00000236751, ENSG00000236807, ENSG00000236816, ENSG00000236848, ENSG00000236894, ENSG00000236957, ENSG00000237004,
ENSG00000237008, ENSG00000237021, ENSG00000237027, ENSG00000237054, ENSG00000237118, ENSG00000237126, ENSG00000237163, ENSG00000237234, ENSG00000237249, ENSG00000237276, ENSG00000237298, ENSG00000237301, ENSG00000237323, ENSG00000237352, ENSG00000237361, ENSG00000237398, ENSG00000237436, ENSG00000237494, ENSG00000237499, ENSG00000237517, ENSG00000237525, ENSG00000237528, ENSG00000237601, ENSG00000237612, ENSG00000237617,
ENSG00000237637, ENSG00000237655, ENSG00000237661, ENSG00000237670, ENSG00000237701, ENSG00000237716, ENSG00000237753, ENSG00000237797, ENSG00000237799, ENSG00000237854, ENSG00000237879, ENSG00000237888, ENSG00000237920, ENSG00000237945, ENSG00000237980, ENSG00000237982, ENSG00000237987, ENSG00000238018, ENSG00000238041, ENSG00000238045, ENSG00000238058, ENSG00000238077, ENSG00000238085, ENSG00000238123, ENSG00000238132,
ENSG00000238150, ENSG00000238164, ENSG00000238165, ENSG00000238166, ENSG00000238221, ENSG00000238279, ENSG00000238287, ENSG00000238290, ENSG00000239112, ENSG00000239218, ENSG00000239405, ENSG00000239408, ENSG00000239445, ENSG00000239455, ENSG00000239500, ENSG00000239519, ENSG00000239523, ENSG00000239539, ENSG00000239569, ENSG00000239793, ENSG00000239899, ENSG00000239911, ENSG00000239944, ENSG00000239969, ENSG00000239985,
ENSG00000240002, ENSG00000240006, ENSG00000240050, ENSG00000240063, ENSG00000240180, ENSG00000240216, ENSG00000240404, ENSG00000240429, ENSG00000240524, ENSG00000240790, ENSG00000240875, ENSG00000240992, ENSG00000241095, ENSG00000241143, ENSG00000241146, ENSG00000241318, ENSG00000241383, ENSG00000241411, ENSG00000241539, ENSG00000241690, ENSG00000241767, ENSG00000241889, ENSG00000241913, ENSG00000241990, ENSG00000242073,
ENSG00000242136, ENSG00000242154, ENSG00000242198, ENSG00000242242, ENSG00000242324, ENSG00000242337, ENSG00000242444, ENSG00000242686, ENSG00000242759, ENSG00000242797, ENSG00000242816, ENSG00000242953, ENSG00000243014, ENSG00000243024, ENSG00000243044, ENSG00000243193, ENSG00000243225, ENSG00000243243, ENSG00000243276, ENSG00000243300, ENSG00000243304, ENSG00000243403, ENSG00000243491, ENSG00000243494, ENSG00000243498,
ENSG00000243501, ENSG00000243538, ENSG00000243583, ENSG00000243680, ENSG00000243694, ENSG00000243766, ENSG00000243832, ENSG00000243915, ENSG00000243974, ENSG00000244036, ENSG00000244061, ENSG00000244144, ENSG00000244167, ENSG00000244171, ENSG00000244239, ENSG00000244245, ENSG00000244247, ENSG00000244255, ENSG00000244286, ENSG00000244300, ENSG00000244301, ENSG00000244490, ENSG00000244513, ENSG00000244541, ENSG00000244561,
ENSG00000244573, ENSG00000244619, ENSG00000244627, ENSG00000244879, ENSG00000244932, ENSG00000245059, ENSG00000245112, ENSG00000245261, ENSG00000245281, ENSG00000245322, ENSG00000245330, ENSG00000245468, ENSG00000245526, ENSG00000245552, ENSG00000245662, ENSG00000245694, ENSG00000245750, ENSG00000245768, ENSG00000245904, ENSG00000245910, ENSG00000245958, ENSG00000246095, ENSG00000246250, ENSG00000246263, ENSG00000246323,
ENSG00000246334, ENSG00000246560, ENSG00000246627, ENSG00000246877, ENSG00000246889, ENSG00000246898, ENSG00000246982, ENSG00000247199, ENSG00000247317, ENSG00000247324, ENSG00000247381, ENSG00000247570, ENSG00000247699, ENSG00000247735, ENSG00000247844, ENSG00000248015, ENSG00000248050, ENSG00000248092, ENSG00000248101, ENSG00000248117, ENSG00000248121, ENSG00000248127, ENSG00000248128, ENSG00000248161, ENSG00000248180,
ENSG00000248227, ENSG00000248235, ENSG00000248275, ENSG00000248278, ENSG00000248334, ENSG00000248351, ENSG00000248365, ENSG00000248461, ENSG00000248503, ENSG00000248515, ENSG00000248538, ENSG00000248587, ENSG00000248668, ENSG00000248692, ENSG00000248740, ENSG00000248795, ENSG00000248925, ENSG00000248926, ENSG00000248949, ENSG00000248955, ENSG00000248986, ENSG00000248993, ENSG00000248996, ENSG00000249085, ENSG00000249096,
ENSG00000249112, ENSG00000249116, ENSG00000249129, ENSG00000249141, ENSG00000249149, ENSG00000249189, ENSG00000249209, ENSG00000249215, ENSG00000249240, ENSG00000249249, ENSG00000249262, ENSG00000249266, ENSG00000249287, ENSG00000249311, ENSG00000249319, ENSG00000249334, ENSG00000249372, ENSG00000249421, ENSG00000249465, ENSG00000249472, ENSG00000249494, ENSG00000249519, ENSG00000249540, ENSG00000249572, ENSG00000249590,
ENSG00000249650, ENSG00000249661, ENSG00000249673, ENSG00000249679, ENSG00000249686, ENSG00000249689, ENSG00000249738, ENSG00000249740, ENSG00000249776, ENSG00000249786, ENSG00000249819, ENSG00000249881, ENSG00000249898, ENSG00000249967, ENSG00000249981, ENSG00000250031, ENSG00000250039, ENSG00000250049, ENSG00000250061, ENSG00000250105, ENSG00000250159, ENSG00000250195, ENSG00000250202, ENSG00000250222, ENSG00000250244,
ENSG00000250247, ENSG00000250264, ENSG00000250268, ENSG00000250282, ENSG00000250299, ENSG00000250316, ENSG00000250322, ENSG00000250362, ENSG00000250448, ENSG00000250600, ENSG00000250602, ENSG00000250613, ENSG00000250622, ENSG00000250644, ENSG00000250645, ENSG00000250654, ENSG00000250666, ENSG00000250678, ENSG00000250727, ENSG00000250761, ENSG00000250770, ENSG00000250815, ENSG00000250825, ENSG00000250850, ENSG00000250853,
ENSG00000250914, ENSG00000250923, ENSG00000250938, ENSG00000250966, ENSG00000250979, ENSG00000250986, ENSG00000251003, ENSG00000251015, ENSG00000251026, ENSG00000251038, ENSG00000251107, ENSG00000251131, ENSG00000251148, ENSG00000251151, ENSG00000251161, ENSG00000251184, ENSG00000251204, ENSG00000251249, ENSG00000251273, ENSG00000251292, ENSG00000251301, ENSG00000251322, ENSG00000251357, ENSG00000251361, ENSG00000251396,
ENSG00000251435, ENSG00000251445, ENSG00000251461, ENSG00000251508, ENSG00000251516, ENSG00000251526, ENSG00000251535, ENSG00000251537, ENSG00000251552, ENSG00000251569, ENSG00000251583, ENSG00000251588, ENSG00000251593, ENSG00000251604, ENSG00000251670, ENSG00000251675, ENSG00000251680, ENSG00000251682, ENSG00000251685, ENSG00000251844, ENSG00000252011, ENSG00000252139, ENSG00000252192, ENSG00000252200, ENSG00000252211,
ENSG00000252410, ENSG00000253047, ENSG00000253111, ENSG00000253125, ENSG00000253133, ENSG00000253172, ENSG00000253181, ENSG00000253182, ENSG00000253196, ENSG00000253224, ENSG00000253227, ENSG00000253242, ENSG00000253257, ENSG00000253261, ENSG00000253320, ENSG00000253330, ENSG00000253335, ENSG00000253390, ENSG00000253395, ENSG00000253428, ENSG00000253434, ENSG00000253445, ENSG00000253477, ENSG00000253483, ENSG00000253535,
ENSG00000253549, ENSG00000253552, ENSG00000253569, ENSG00000253582, ENSG00000253603, ENSG00000253606, ENSG00000253618, ENSG00000253623, ENSG00000253633, ENSG00000253653, ENSG00000253665, ENSG00000253666, ENSG00000253669, ENSG00000253688, ENSG00000253695, ENSG00000253720, ENSG00000253784, ENSG00000253799, ENSG00000253823, ENSG00000253852, ENSG00000253879, ENSG00000253882, ENSG00000253917, ENSG00000253959, ENSG00000253981,
ENSG00000254010, ENSG00000254013, ENSG00000254027, ENSG00000254100, ENSG00000254114, ENSG00000254140, ENSG00000254151, ENSG00000254170, ENSG00000254190, ENSG00000254233, ENSG00000254244, ENSG00000254271, ENSG00000254275, ENSG00000254286, ENSG00000254294, ENSG00000254333, ENSG00000254348, ENSG00000254363, ENSG00000254380, ENSG00000254483, ENSG00000254496, ENSG00000254518, ENSG00000254552, ENSG00000254553, ENSG00000254554,
ENSG00000254593, ENSG00000254601, ENSG00000254610, ENSG00000254635, ENSG00000254670, ENSG00000254678, ENSG00000254687, ENSG00000254692, ENSG00000254699, ENSG00000254706, ENSG00000254727, ENSG00000254732, ENSG00000254733, ENSG00000254762, ENSG00000254779, ENSG00000254780, ENSG00000254789, ENSG00000254811, ENSG00000254842, ENSG00000254854, ENSG00000254860, ENSG00000254887, ENSG00000254929, ENSG00000254949, ENSG00000254973,
ENSG00000254979, ENSG00000255010, ENSG00000255027, ENSG00000255045, ENSG00000255050, ENSG00000255054, ENSG00000255073, ENSG00000255085, ENSG00000255104, ENSG00000255121, ENSG00000255136, ENSG00000255139, ENSG00000255145, ENSG00000255182, ENSG00000255198, ENSG00000255234, ENSG00000255236, ENSG00000255254, ENSG00000255292, ENSG00000255330, ENSG00000255339, ENSG00000255400, ENSG00000255422, ENSG00000255432, ENSG00000255439,
ENSG00000255471, ENSG00000255507, ENSG00000255508, ENSG00000255513, ENSG00000255517, ENSG00000255518, ENSG00000255533, ENSG00000255552, ENSG00000255568, ENSG00000255585, ENSG00000255595, ENSG00000255606, ENSG00000255642, ENSG00000255663, ENSG00000255669, ENSG00000255714, ENSG00000255727, ENSG00000255734, ENSG00000255830, ENSG00000255835, ENSG00000255838, ENSG00000255872, ENSG00000255899, ENSG00000255921, ENSG00000255949,
ENSG00000255966, ENSG00000255968, ENSG00000255992, ENSG00000256028, ENSG00000256030, ENSG00000256073, ENSG00000256100, ENSG00000256128, ENSG00000256159, ENSG00000256164, ENSG00000256206, ENSG00000256237, ENSG00000256310, ENSG00000256372, ENSG00000256377, ENSG00000256407, ENSG00000256500, ENSG00000256514, ENSG00000256566, ENSG00000256591, ENSG00000256594, ENSG00000256632, ENSG00000256633, ENSG00000256637, ENSG00000256646,
ENSG00000256717, ENSG00000256725, ENSG00000256742, ENSG00000256803, ENSG00000256825, ENSG00000256837, ENSG00000256861, ENSG00000256925, ENSG00000256950, ENSG00000256966, ENSG00000256969, ENSG00000256982, ENSG00000257052, ENSG00000257060, ENSG00000257062, ENSG00000257065, ENSG00000257129, ENSG00000257135, ENSG00000257155, ENSG00000257164, ENSG00000257199, ENSG00000257221, ENSG00000257252, ENSG00000257287, ENSG00000257303,
ENSG00000257319, ENSG00000257327, ENSG00000257341, ENSG00000257355, ENSG00000257359, ENSG00000257379, ENSG00000257389, ENSG00000257433, ENSG00000257477, ENSG00000257488, ENSG00000257489, ENSG00000257512, ENSG00000257514, ENSG00000257520, ENSG00000257564, ENSG00000257582, ENSG00000257622, ENSG00000257643, ENSG00000257718, ENSG00000257763, ENSG00000257767, ENSG00000257800, ENSG00000257808, ENSG00000257818, ENSG00000257820,
ENSG00000257830, ENSG00000257839, ENSG00000257878, ENSG00000257883, ENSG00000257894, ENSG00000257920, ENSG00000257921, ENSG00000257953, ENSG00000257954, ENSG00000258017, ENSG00000258044, ENSG00000258048, ENSG00000258051, ENSG00000258072, ENSG00000258082, ENSG00000258101, ENSG00000258107, ENSG00000258111, ENSG00000258114, ENSG00000258117, ENSG00000258128, ENSG00000258168, ENSG00000258186, ENSG00000258244, ENSG00000258253,
ENSG00000258256, ENSG00000258285, ENSG00000258288, ENSG00000258290, ENSG00000258311, ENSG00000258325, ENSG00000258376, ENSG00000258384, ENSG00000258399, ENSG00000258404, ENSG00000258425, ENSG00000258446, ENSG00000258457, ENSG00000258465, ENSG00000258469, ENSG00000258474, ENSG00000258476, ENSG00000258477, ENSG00000258504, ENSG00000258527, ENSG00000258529, ENSG00000258539, ENSG00000258568, ENSG00000258569, ENSG00000258592
